Organism: Homo sapiens
Source: Enrichr library Rare Diseases AutoRIF ARCHS4 Predictions
Set type: genes associated with a disease
Resource: https://amp.pharm.mssm.edu/geneshot/

Genes (200):
HLA-B, PPP1R18, BCL3, NFKB1, ITGAX, TMBIM1, SLC15A3, ISY1-RAB43, SMAP2, TLR2, TRAF1, NADK, LCP1, AQP9, CCRL2, PARP12, LILRB2, CASP5, HELZ2, HK3, CTSH, C1QC, LRP10, TNIP1, CYBA,
GPR84, NUCB1, CHMP4B, LITAF, LILRB1, ZC3H12A, NOD2, STX11, MVP, ARAP1, SLAMF7, PRKCD, SLC43A2, HLA-E, ADORA2A, PIK3AP1, EMILIN2, STK40, GPSM3, FCGRT, RPS6KA1, PTPN6, MAPKAPK2, ICAM1, IL1RN,
PIM3, TLR8, SBNO2, GRAMD1A, APOBR, CHST15, PFKFB3, TYROBP, SIGLEC9, IL6R, RXRA, SECTM1, FLVCR2, GBP2, EHBP1L1, SIRPA, IL17RA, TYMP, CEBPB, SIGLEC1, RNF19B, CTSD, GAA, IRAK2, NPL,
RAB20, VASP, NCF1, CCR5, CXCL16, IFNGR2, ARRB2, CSF2RB, CTSZ, LILRB3, WAS, TOM1, TNFRSF1B, NINJ1, CREG1, SQOR, C5AR1, MPEG1, IL4R, THEMIS2, METRNL, MMP19, CYTH1, LGALS9, MGAT1,
CYBB, ELL, TRIM25, GRINA, PLEKHO2, SRC, LILRA6, PIK3R5, IGF2R, ADA2, SH3BP1, PARP10, AMPD3, EHD1, CTSB, HCK, GNAI2, CD68, VAV1, LYN, AP5B1, PLEKHO1, ADGRE2, SOD2, MX2,
GRN, MYO9B, TICAM1, PSAP, CD163, IFI30, SPHK1, STAT6, ELF4, CYP27A1, RAPGEF1, FGR, C1QA, ADAM8, STXBP2, GMIP, NFKBIE, TNFRSF1A, CYTH4, CCR1, GAK, TMEM127, CD14, NFKB2, OGFR,
ARHGAP27, IRF1, TBXAS1, FMNL1, SLC2A6, CTDSP1, ANXA11, TNFRSF14, PPM1M, FTL, LILRB4, MOB3C, FURIN, CD4, SPI1, EFHD2, RELB, C3AR1, RHOG, TEP1, CSF1R, PLAUR, IRF5, PTAFR, TCIRG1,
AOAH, LCP2, TNFAIP2, TLR4, TAP1, CTSS, NCF2, FCER1G, UNC93B1, DHX58, LAMP1, MAN2B1, OSCAR, MAP2K3, ABCD1, IL10RA, HCLS1, CD274, HLA-A, IL13RA1, LAPTM5, PILRA, ACSL1, RASSF5, RIN3

Set: Mycoplasmal pneumonia
